Gene list: LINC00909
Species: Homo sapiens
Database: Enrichr library lncHUB lncRNA Co-Expression
Set type: genes whose expression correlates most with the named gene across public RNA-seq samples
Resource: https://amp.pharm.mssm.edu/lnchub/

Genes (100):
APBB1 B4GAT1 BAALC BBS2 BRD3OS C12orf76 C18orf32 CASTOR3P CDKL3 CHST10 CIRBP CLASP2 COA5 CRMP1 DNAJC18 DPP6 EID1 EID2B ELAC1 FAM120C FAM229B FEZ1 FYN GABARAPL2 GDI1
GET1 GPR173 HDHD2 HIRIP3 HNRNPDL ICA1L IGIP JAKMIP2 KLHDC1 LRRC4B MAGI2 MATR3 MORN4 MRFAP1 NCAM1 NIM1K NOVA1 NUDT3 PCDHGA1 PCDHGA10 PCDHGA11 PCDHGA12 PCDHGA2 PCDHGA3 PCDHGA4
PCDHGA5 PCDHGA6 PCDHGA7 PCDHGA8 PCDHGA9 PCDHGB1 PCDHGB2 PCDHGB3 PCDHGB4 PCDHGB5 PCDHGB6 PCDHGB7 PCDHGC4 PCDHGC5 PEX12 PHLPP1 PIK3C3 PNMA8A POU6F1 PSIP1 PTPRA PWWP3A QKI RAB39B RAB41
RFTN2 RUFY3 SALL2 SCHIP1 SERP2 SYT11 TIMM21 TRIM23 WDR17 ZBED8 ZBTB14 ZCCHC18 ZDHHC15 ZDHHC17 ZFP2 ZFP37 ZKSCAN2 ZNF177 ZNF181 ZNF559-ZNF177 ZNF596 ZNF821 ZNF853 ZSCAN26 ZSCAN30
